Organism: Homo sapiens
Source: miEAA, GO Annotations indirect mature

microRNAs (27):
- hsa-miR-122-5p
- hsa-miR-1909-3p
- hsa-miR-224-5p
- hsa-miR-3190-5p
- hsa-miR-320e
- hsa-miR-3672
- hsa-miR-3675-3p
- hsa-miR-383-3p
- hsa-miR-3918
- hsa-miR-454-5p
- hsa-miR-4684-5p
- hsa-miR-4786-5p
- hsa-miR-505-5p
- hsa-miR-5189-3p
- hsa-miR-6132
- hsa-miR-6511b-5p
- hsa-miR-652-5p
- hsa-miR-6722-3p
- hsa-miR-6811-5p
- hsa-miR-6836-5p
- hsa-miR-6849-3p
- hsa-miR-6864-3p
- hsa-miR-6874-5p
- hsa-miR-6895-5p
- hsa-miR-769-5p
- hsa-miR-7850-5p
- hsa-miR-941

microRNA set: N-acetylgalactosamine-4-sulfatase activity (GO:0003943)
